# mitotic spindle polar microtubule

Organism: Dictyostelium discoideum
Source: Gene Ontology annotations
Aspect: cellular component
Evidence codes: IDA direct assay

Any of the mitotic spindle microtubules that come from each pole and overlap at the spindle midzone.

Genes annotated directly (1):
- corA (WD-40 repeat-containing protein): located in, IDA PMID:12952063

Identifier: GO:1990537
Parent terms: is a polar microtubule; is a mitotic spindle microtubule
